Phenotype: optic tectum
Organism: Danio rerio
Source: ZFIN single-gene phenotypes, by affected structure or process (part 1 of 2)
Aspect: zebrafish anatomy
Multi-tissue structure that is the dorsal part of the midbrain and develops from the alar plate and is the most complex layered structure in the zebrafish brain.
Identifier: ZFA:0000445
Synonyms: dorsal midbrain; mesencephalic tectum; tectal lobe; tectum; tectum opticum
Parent terms: is a anatomical entity; is a multi-tissue structure; part of midbrain
Child terms with annotated genes: central zone of the optic tectum (1); periventricular grey zone (5); intertectal commissure (6); tectal neuropile (7)

Genes whose perturbation gives this phenotype (284):
- nup107: (nuclear pore aggregated) nup107<tsu068Gt/tsu068Gt> (AB) ZDB-PUB-120927-15
- dock8: (microglial cell decreased amount) dock8<szy104/szy104>; hkz15Tg (AB) ZDB-PUB-220819-1; (microglial cell decreased amount) dock8<szy105/+>; dock8<szy104/+> (AB) ZDB-PUB-220819-1; (microglial cell decreased amount) dock8<szy105/szy105> (AB) ZDB-PUB-220819-1
- rps8a (ribosomal protein S8a): (opaque) AB + MO1-rps8a ZDB-PUB-061229-22; (increased size) AB + MO1-rps8a ZDB-PUB-061229-22
- fgf8a: (increased size) fgf8a<ti282a/ti282a> ZDB-PUB-970210-15; (apoptotic) fgf8a<ti282a/ti282a> ZDB-PUB-081031-1; (increased size) fgf8a<ti282a/ti282a> ZDB-PUB-081031-1; 2 more
- smo: (absent) smo<hi1640Tg/hi1640Tg> ZDB-PUB-120111-10
- gad1b: (transmission of nerve impulse occurrence) WIK + MO1-gad1b ZDB-PUB-180913-8
- arrb1 (arrestin, beta 1): (microglial cell morphology) zf147Tg + MO1-arrb1 ZDB-PUB-150912-14; (microglial cell morphology) zf147Tg + MO3-arrb1 ZDB-PUB-150912-14
- arl6ip1 (ARL6 interacting reticulophagy regulator 1): (morphology) AB + MO2-arl6ip1 ZDB-PUB-090105-14; (morphology) AB + MO1-arl6ip1 ZDB-PUB-090105-14
- rpl11: (opaque) AB + MO1-rpl11 ZDB-PUB-061229-22; (increased size) AB + MO1-rpl11 ZDB-PUB-061229-22
- unm_tv56: (decreased size) unm_tv56<tv56/tv56> ZDB-PUB-970210-36
- usp3: (increased size) AB + MO2-usp3 ZDB-PUB-100105-30
- nox5: (innervation decreased occurrence) rw021Tg + CRISPR1-nox5 + CRISPR2-nox5 ZDB-PUB-180530-1; (decreased distribution) rw021Tg + CRISPR1-nox5 + CRISPR2-nox5 ZDB-PUB-180530-1
- cad: (structure) cad<sl23/sl23> ZDB-PUB-140113-22; (apoptotic process increased occurrence) cad<a52/a52> ZDB-PUB-131203-35; (central region proliferative) cad<a52/a52> ZDB-PUB-131203-35; 3 more
- oip5-as1: (decreased distribution) nl1Tg + MO1-oip5-as1 ZDB-PUB-120109-1
- auts2a: (neuron decreased amount) knu3Tg + MO1-auts2a ZDB-PUB-130201-20
- unm_tm81: (degenerate) unm_tm81<tm81/tm81> ZDB-PUB-970210-19; (necrotic) unm_tm81<tm81> ZDB-PUB-060503-2
- rpl36a: (increased size) AB + MO1-rpl36a ZDB-PUB-061229-22
- ptch2: (proliferative) ptch2<hu1602/hu1602> ZDB-PUB-091120-45
- unm_tm308: (necrotic) unm_tm308<tm308> ZDB-PUB-060503-2
- mib1: (action potential increased occurrence) mib1<hi904Tg/hi904Tg> ZDB-PUB-101018-27; (decreased amount) mib1<hi904Tg/hi904Tg> ZDB-PUB-101018-27; (increased amount) mib1<hi904Tg/hi904Tg> ZDB-PUB-101018-27
- nr2f1a: (apoptotic process increased frequency) nr2f1a<sud21/sud21> ZDB-PUB-240124-11
- cyfip1: (has fewer parts of type retinal ganglion cell axon) WT + CRISPR1-cyfip1 ZDB-PUB-190716-14
- tmem260: (decreased size) WT + CRISPR2-tmem260 + CRISPR3-tmem260 ZDB-PUB-170321-3; (decreased size) WT + MO1-tmem260 ZDB-PUB-170321-3
- vldlr: (neuron mislocalised radially) vldlr<ic3030/ic3030> (AB) ZDB-PUB-190724-9
- rpl24: (increased size) AB + MO1-rpl24 ZDB-PUB-061229-22
- pcsk9: (absent) WT + MO1-pcsk9 ZDB-PUB-060816-15
- rot: (necrotic) rot<m323> (AB) ZDB-PUB-060503-2; (necrotic) rot<m213> (AB) ZDB-PUB-060503-2; (necrotic) rot<m344> (AB) ZDB-PUB-060503-2; 2 more
- doy: (decreased size) doy<mi234/mi234> ZDB-PUB-070427-17
- cdh2: (decreased size) cdh2<tm101/tm101> ZDB-PUB-970210-36
- il34: (microglial cell decreased amount) il34<re03/re03>; gl22Tg ZDB-PUB-190216-3; (microglial cell decreased amount) il34<hkz11/hkz11>; hkz15Tg ZDB-PUB-180913-20; (macrophage decreased amount) il34<hkz11/hkz11> ZDB-PUB-180913-20; 2 more
- dyrk1aa: (decreased size) dyrk1aa<krb1/krb1> ZDB-PUB-171013-11
- unm_te374b: (necrotic) unm_te374b<te374b> ZDB-PUB-060503-2; (necrotic) unm_te374b<te374b/te374b> ZDB-PUB-970210-32
- josd2: (increased size) AB + MO1-josd2 ZDB-PUB-100105-30
- exa: (morphology) exa<s174> ZDB-PUB-051207-7; (innervation decreased process quality) exa<s174> ZDB-PUB-051207-7; (has fewer parts of type retinal ganglion cell neuron projection) exa<s174> ZDB-PUB-051207-7; 1 more
- gad2: (transmission of nerve impulse occurrence) WIK + MO1-gad2 ZDB-PUB-180913-8
- unm_tm46b: (necrotic) unm_tm46b<tm46b> ZDB-PUB-060503-2; (decreased size) unm_tm46b<tm46b/tm46b> ZDB-PUB-970210-36; (degenerate) unm_tm46b<tm46b/tm46b> ZDB-PUB-970210-36
- camk2n2a: (increased size) WT + MO1-camk2n2a + MO4-tp53 ZDB-PUB-101011-53
- tspy: (decreased size) rw021Tg + MO2-tspy ZDB-PUB-201021-7
- rps15: (increased size) AB + MO1-rps15 ZDB-PUB-061229-22
- mob4: (apoptotic process increased occurrence) mob4<pc43/pc43> (TU) ZDB-PUB-220624-17; (axon extension decreased process quality) mob4<pc43/pc43> (TU) ZDB-PUB-220624-17; (lacks all parts of type intertectal commissure) mob4<pc43/pc43> (TU) ZDB-PUB-220624-17
- chd2: (transmission of nerve impulse process quality) AB + MO1-chd2 ZDB-PUB-150319-6
- rfc2: (decreased amount) rfc2<ck179a/ck179a> ZDB-PUB-241008-4
- unm_ty6z: (decreased size) unm_ty6z<ty6z/ty6z> ZDB-PUB-970210-36
- cob: (necrotic) cob<m185> (AB) ZDB-PUB-060503-2
- rnaset2: (apoptotic cell clearance decreased process quality) rnaset2<sh532/sh532> ZDB-PUB-200403-184; (microglial cell circular) rnaset2<sh532/sh532>; sh378Tg ZDB-PUB-200403-184; (microglial cell has extra parts of type microglial cell vacuole) rnaset2<sh532/sh532>; sh378Tg ZDB-PUB-200403-184
- cct3: (neuron projection development decreased occurrence) cct3<sa1761/sa1761> ZDB-PUB-180111-12; (has fewer parts of type optic tectum neuron projection) cct3<sa1761/sa1761> ZDB-PUB-180111-12
- cfdp1: (regulation of mitotic metaphase/anaphase transition decreased process quality) cfdp1<rk17/rk17> ZDB-PUB-210515-13; (apoptotic process increased process quality) cfdp1<nub36/nub36> ZDB-PUB-210515-13; (increased distribution) cfdp1<nub36/nub36> ZDB-PUB-210515-13; 1 more
- unm_m112: (necrotic) unm_m112<m112> (AB) ZDB-PUB-060503-2
- chd8 (chromodomain helicase DNA binding protein 8): (increased distance optic tectum) WT + MO2-chd8 ZDB-PUB-140708-2; (increased distance optic tectum) WT + MO1-chd8 ZDB-PUB-140708-2; (increased distance optic tectum) WT + MO3-chd8 ZDB-PUB-140708-2; 1 more
- cdh11: (has fewer parts of type retinal ganglion cell neuron projection) WT + MO3-cdh11 ZDB-PUB-120117-23; (has fewer parts of type retinal ganglion cell neuron projection) WT + MO1-cdh11 ZDB-PUB-120117-23; (has fewer parts of type retinal ganglion cell neuron projection) WT + MO2-cdh11 ZDB-PUB-120117-23
- hhip: (quality) hhip<hu540a/hu540a> ZDB-PUB-060503-2; (quality) hhip<hu418b/hu418b> ZDB-PUB-060503-2
- socs3b: (decreased amount) AB + MO2-socs3b ZDB-PUB-211015-14
- id3: (decreased size) WT + MO1-id3 ZDB-PUB-101115-13
- birc6-as2: (decreased distribution) nl1Tg + MO3-birc6-as2 ZDB-PUB-120109-1; (decreased distribution) nl1Tg + MO1-birc6-as2 + MO2-birc6-as2 ZDB-PUB-120109-1
- lef1: (decreased size) rw0130aTg + MO2-lef1 ZDB-PUB-120301-23; (decreased size) rw0130aTg + MO2-lef1 + MO4-tp53 ZDB-PUB-120301-23
- rnf216: (decreased size) WT + MO1-rnf216 ZDB-PUB-130610-12
- kmt2d: (decreased thickness) AB/TL + MO2-kmt2d + MO3-kmt2d ZDB-PUB-150515-6
- aldh7a1: (electric potential) aldh7a1<ot100/ot100> ZDB-PUB-171025-6
- unm_tp32: (decreased size) unm_tp32<tp32/tp32> ZDB-PUB-970210-36
- unm_tg279: (necrotic) unm_tg279<tg279> ZDB-PUB-060503-2; (degenerate) unm_tg279<tg279/tg279> ZDB-PUB-970210-19
- gpr34a: (microglial cell decreased amount) gpr34a<hkz57/hkz57>; hkz015tTg/hkz015tTg ZDB-PUB-220921-16
- sar1b: (white matter position) AB + MO1-sar1b ZDB-PUB-150107-8; (white matter decreased size) AB + MO1-sar1b ZDB-PUB-150107-8
- med13b: (decreased amount) knu3Tg + MO2-med13b ZDB-PUB-140820-1
- slbp (stem-loop histone mRNA binding protein): (neuron decreased amount) slbp<ty77e/ty77e> ZDB-PUB-190130-16; (neuron projection absent) slbp<ty77e/ty77e> ZDB-PUB-190130-16; (absent) slbp<ty77e/ty77e>; sb1Tg ZDB-PUB-190130-16; 2 more
- brf1b: (decreased size) WT + CRISPR1-brf1b ZDB-PUB-150107-3; (decreased size) WT + MO3-brf1b ZDB-PUB-150107-3; (decreased size) WT + MO4-brf1b ZDB-PUB-150107-3
- ptpro: (decreased size) AB + MO2-ptpro ZDB-PUB-130211-5
- unm_m184: (necrotic) unm_m184<m184> (AB) ZDB-PUB-060503-2
- cdnf: (decreased amount) cdnf<hki3/hki3> ZDB-PUB-200708-23
- rps3 (ribosomal protein S3): (opaque) AB + MO1-rps3 ZDB-PUB-061229-22; (increased size) AB + MO1-rps3 ZDB-PUB-061229-22
- dmbx1b: (decreased size) AB + MO1-dmbx1b ZDB-PUB-101004-35
- cpsf1: (has fewer parts of type retinal ganglion cell neuron projection) AB + MO5-cpsf1 ZDB-PUB-190129-9; (innervation decreased process quality) AB + MO5-cpsf1 ZDB-PUB-190129-9
- rec: (degenerate) rec<te356a/te356a> ZDB-PUB-970210-19; (necrotic) rec<te356a> ZDB-PUB-060503-2
- kdm6al: (decreased thickness) AB/TL + MO2-kdm6al + MO3-kdm6al ZDB-PUB-150515-6
- blc: (degenerate) blc<ts23/ts23> ZDB-PUB-970210-19; (degenerate) blc<ty89/ty89> ZDB-PUB-970210-19; (degenerate) blc<th204b/th204b> ZDB-PUB-970210-19
- aoi: (apoptotic) aoi<tr222d/tr222d> ZDB-PUB-970210-19
- katnal2: (decreased distance optic tectum) katnal2<zf3701/zf3701> ZDB-PUB-220813-3
- prim1: (cell death increased occurrence) prim1<rw255/rw255> (RW) ZDB-PUB-080306-9
- kif5aa: (neuron decreased amount) kif5aa<ic3023/ic3023>; a4598Tg ZDB-PUB-150616-2; (increased amount) kif5aa<ic3024/ic3024> ZDB-PUB-150616-2; (increased distribution) kif5aa<ic3024/ic3024> ZDB-PUB-150616-2; 7 more
- gnl3: (apoptotic) gnl3<hu3259/hu3259> ZDB-PUB-110524-17
- cnnm2b: (increased size) TL + MO1-cnnm2b ZDB-PUB-140513-217
- sfpq: (necrotic) sfpq<tr241/tr241> ZDB-PUB-060503-2; (necrotic) sfpq<tr241/tr241> ZDB-PUB-970210-17; (necrotic) sfpq<m427/m427> (AB) ZDB-PUB-060503-2
- dkc1: (morphology) dkc1<elu1/elu1> (TU) ZDB-PUB-200620-13
- mcoln1a: (neuronal action potential increased occurrence) mcoln1a<hkz13/hkz13>; jf4Tg ZDB-PUB-190322-16; (neuron separated from optic tectum microglial cell) mcoln1a<hkz13/hkz13> ZDB-PUB-190322-16; (microglial cell has extra parts of type microglial cell vacuole) mcoln1a<hkz13/hkz13> ZDB-PUB-190322-16; 2 more
- unm_tv59z: (decreased size) unm_tv59z<tv59z/tv59z> ZDB-PUB-970210-36
- tpp1: (absent) TL + MO2-tpp1 ZDB-PUB-130423-4; (absent) tpp1<sa11/sa11> ZDB-PUB-130423-4
- nlk2 (nemo-like kinase, type 2): (decreased size) rw0130aTg + MO2-nlk2 ZDB-PUB-120301-23; (decreased size) rw0130aTg + MO1-nlk2 + MO4-tp53 ZDB-PUB-120301-23; (decreased size) WT + MO1-nlk2 ZDB-PUB-120301-23; 2 more
- nup62l: (apoptotic process increased process quality) nup62l<zf3224/zf3224> (AB) ZDB-PUB-190908-1; (increased amount) nup62l<zf3224/zf3224> (AB) ZDB-PUB-190908-1
- brsk2b (BR serine/threonine kinase 2b): (decreased size) brsk2b<zf3706/zf3706> (TU) ZDB-PUB-220628-9; (decreased size) brsk2b<zf3706/+> (TU) ZDB-PUB-220628-9
- rpl5a: (morphology) AB + MO1-rpl5a ZDB-PUB-061229-22
- pbx4: (decreased size) pbx4<b557/b557> ZDB-PUB-060911-6
- lifrb (LIF receptor subunit alpha b): (axon decreased amount) AB + MO1-lifrb ZDB-PUB-080218-9
- ift54: (regulation of neuronal action potential decreased process quality) traf3ip1<tp49d/tp49d>; jf7Tg ZDB-PUB-240613-8; (9+0 non-motile cilium absent) traf3ip1<tp49d/tp49d> ZDB-PUB-240613-8; (increased distribution) traf3ip1<tp49d/tp49d> ZDB-PUB-240613-8; 7 more
- nrg1: (mitotic cell cycle process decreased process quality) nl1Tg + MO6-nrg1 ZDB-PUB-150523-1; (generation of neurons decreased process quality) rw0110bTg + MO7-nrg1 ZDB-PUB-150523-1; (generation of neurons decreased process quality) nl1Tg; sb3Tg + MO7-nrg1 ZDB-PUB-150523-1
- dmbx1a: (decreased size) AB + MO1-dmbx1a ZDB-PUB-101004-35
- ednraa (endothelin receptor type Aa): (dopamine increased amount) ednraa<tj262/tj262> (AB) ZDB-PUB-190301-5
- pdgfrb: (absent) pdgfrb<um148/um148>; ca8Tg; y1Tg ZDB-PUB-210728-39
- rpl35a: (opaque) AB + MO1-rpl35a ZDB-PUB-061229-22; (increased size) AB + MO1-rpl35a ZDB-PUB-061229-22
- unm_tm147z: (decreased size) unm_tm147z<tm147z/tm147z> ZDB-PUB-970210-36; (quality) unm_tm147z<tm147z> ZDB-PUB-060503-2
- psmd12: (decreased size) WT + CRISPR1-psmd12 ZDB-PUB-170131-7
- fgfr2: (physical object quality) WT + MO6-fgfr2 ZDB-PUB-130710-39
- taf1: (decreased area) WT + CRISPR1-taf1 ZDB-PUB-151208-7; (decreased size) taf1<uu1941/uu1941> (AB) ZDB-PUB-190726-3; (decreased area) WT + MO2-taf1 ZDB-PUB-151208-7
- rplp0: (increased size) AB + MO1-rplp0 ZDB-PUB-061229-22
- unm_tc38: (decreased size) unm_tc38<tc38/tc38> ZDB-PUB-970210-36
- top2b: (neuron projection disorganized) top2b<s380/s380> (TL) ZDB-PUB-110603-15; (neuron projection mislocalised) top2b<s380/s380> (TL) ZDB-PUB-110603-15
- olfm2a: (decreased size) WT + MO2-olfm2a ZDB-PUB-071129-2
- nos1: ((3,4-dihydroxyphenyl)acetic acid decreased amount) nos1<sh336/sh336> ZDB-PUB-170928-4
- csf1ra: (microglial cell decreased amount) csf1ra<j4e1/j4e1> ZDB-PUB-180802-9; (dorso-lateral region has fewer parts of type microglial cell) csf1ra<j4e1/j4e1> ZDB-PUB-180802-9; (macrophage decreased amount) csf1ra<j4e1/j4e1>; hkz15Tg ZDB-PUB-180913-20
- igf2bp1: (innervation decreased occurrence) zc23Tg + MO2-igf2bp1 ZDB-PUB-150903-1; (has fewer parts of type retinal ganglion cell axon terminus) zc23Tg + MO2-igf2bp1 ZDB-PUB-150903-1
- sema6bb: (decreased area) WT + CRISPR8-sema6bb + CRISPR9-sema6bb ZDB-PUB-200403-65
- nr2f1b: (apoptotic process increased frequency) nr2f1b<sud22/sud22> ZDB-PUB-240124-11
- clpb: (decreased size) WT + MO1-clpb ZDB-PUB-150120-3
- lepa (leptin a): (postero-dorsal region morphology) WT + MO2-lepa ZDB-PUB-120802-10
- gpr132b: (microglial cell decreased amount) hkz015tTg + MO1-gpr132b ZDB-PUB-160720-10
- ranbp9: (apoptotic process increased occurrence) WT + MO1-ranbp9 ZDB-PUB-170401-11
- unm_tj229g: (necrotic) unm_tj229g<tj229g> ZDB-PUB-060503-2; (degenerate) unm_tj229g<tj229g/tj229g> ZDB-PUB-970210-19
- yug: (apoptotic) yug<tc1/tc1> ZDB-PUB-970210-19
- tnfaip1: (proliferative region decreased distribution) tnfaip1<zf4096/zf4096> (TU) ZDB-PUB-230528-44
- mgo: (hypoplastic) mgo<pt11/pt11>; pt10Tg ZDB-PUB-090324-9
- mab21l2: (decreased size) mab21l2<mw715/mw715> ZDB-PUB-241027-7; (decreased size) mab21l2<mw702/+>; mab21l2<mw715/+> ZDB-PUB-241027-7
- atoh7: (decreased size) atoh7<th241/th241> ZDB-PUB-241121-9
- csf1a: (microglial cell decreased amount) csf1a<hkz9/hkz9>; hkz15Tg ZDB-PUB-180913-20
- cct5: (has fewer parts of type optic tectum neuron projection) cct5<hi2972bTg/hi2972bTg> ZDB-PUB-180111-12; (neuron projection development decreased occurrence) cct5<hi2972bTg/hi2972bTg> ZDB-PUB-180111-12
- uhrf1: (increased amount) uhrf1<hi272Tg/hi272Tg> ZDB-PUB-170713-9
- gdf6a: (has fewer parts of type retinal ganglion cell neuron projection) gdf6a<s327/s327>; s356tTg ZDB-PUB-090204-8; (has fewer parts of type retinal ganglion cell neuron projection) gdf6a<s327/s327> (TL) ZDB-PUB-051207-7; (ventral region morphology) gdf6a<s327/s327> (TL) ZDB-PUB-051207-7; 2 more
- unm_tp230: (necrotic) unm_tp230<tp230> ZDB-PUB-060503-2; (degenerate) unm_tp230<tp230/tp230> ZDB-PUB-970210-19
- snx14: (decreased width) AB/TU + MO1-snx14 ZDB-PUB-150408-10
- dab2: (primitive meninx has extra parts of type brain lymphatic endothelial cell) dab2<mu410/mu410>; nz101Tg; y7Tg ZDB-PUB-241114-79
- vars1: (regulation of neuronal action potential disrupted) vars1<lv101/lv101> ZDB-PUB-190214-3; (regulation of neuronal action potential disrupted) vars1<hi558Tg/hi558Tg> ZDB-PUB-190214-3
- tsc2: (spatial pattern) tsc2<vu242/vu242> ZDB-PUB-170911-1
- npas4l: (axon decreased amount) npas4l<s5/s5>; la116Tg ZDB-PUB-110713-80
- qtman (queuosine-tRNA mannosyltransferase): (neuron increased amount) knu3Tg + MO1-gtdc1 ZDB-PUB-170404-16
- rpl38: (opaque) AB + MO1-rpl38 ZDB-PUB-061229-22
- dagla: (axon decreased amount) WT + MO1-dagla ZDB-PUB-160915-7
- rps3a: (opaque) AB + MO1-rps3a ZDB-PUB-061229-22
- sox6: (absent) sox6<i292/i292> ZDB-PUB-150212-2; (absent) sox6<i291/i291> ZDB-PUB-150212-2
- bloc1s1: (lysosome localization decreased process quality) bloc1s1<ihb815/ihb815> ZDB-PUB-180118-13; (posterior region has extra parts of type optic tectum lysosome) bloc1s1<ihb815/ihb815> ZDB-PUB-180118-13
- rps19: (aplastic) AB + MO1-rps19 ZDB-PUB-061229-22; (increased size) AB + MO1-rps19 ZDB-PUB-061229-22; (opaque) AB + MO1-rps19 ZDB-PUB-061229-22
- zgc:112052: (decreased amount) w61Tg + MO1-zgc:112052 ZDB-PUB-210112-5; (decreased amount) ia50Tg + MO1-zgc:112052 ZDB-PUB-210112-5
- mio: (decreased size) mio<tm88z/tm88z> ZDB-PUB-970210-36
- nes: (decreased size) AB + MO1-nes ZDB-PUB-100223-59
- awa: (decreased size) awa<tm17/tm17> ZDB-PUB-970210-19
- ddb1: (apoptotic process increased occurrence) ddb1<m863/m863> ZDB-PUB-150801-8; (cell death increased occurrence) ddb1<m863/m863> ZDB-PUB-150801-8
- rpl28: (increased size) AB + MO1-rpl28 ZDB-PUB-061229-22
- unm_m66: (necrotic) unm_m66<m66> (AB) ZDB-PUB-060503-2
- pitpnc1a: (increased amount) pitpnc1a<u506/u506> (AB/TL) ZDB-PUB-180809-7
- depdc5: (negative regulation of neuronal action potential decreased occurrence) depdc5<udm102/udm102> (TL) ZDB-PUB-180605-2; (neuronal action potential propagation increased rate of continuous process) WT + MO1-depdc5 ZDB-PUB-211109-19; (neuronal action potential propagation increased rate of continuous process) WT + MO2-depdc5 ZDB-PUB-211109-19; 3 more
- cdh23 (cadherin related 23): (necrotic) cdh23<tj264/tj264> ZDB-PUB-060503-2; (necrotic) cdh23<tj264/tj264> ZDB-PUB-970210-34
- fbl: (nucleus increased diameter) fbl<hi2581Tg/hi2581Tg> ZDB-PUB-180227-2; (proliferative region increased thickness) fbl<hi2581Tg/hi2581Tg> ZDB-PUB-180227-2; (decreased size) fbl<hi2581Tg/hi2581Tg> ZDB-PUB-180227-2; 2 more
- unm_tc31: (degenerate) unm_tc31<tc31/tc31> ZDB-PUB-970210-19; (necrotic) unm_tc31<tc31> ZDB-PUB-060503-2
